Organism: Homo sapiens
Source: Enrichr library DisGeNET
Set type: genes associated with a disease
Resource: https://www.disgenet.org

Genes (17):
SLC26A2 FGFR3 A2M SELENBP1 CNR1 PTH COL2A1 NQO1 FN1 COMP CCHCR1 ACE APOE CHST3 PTEN SHBG CSF1R

Gene set: Diastrophic dysplasia
